Organism: Xenopus laevis
Source: Alliance of Genome Resources disease annotations
Evidence codes: IEA electronic annotation

Associated genes (6):
- cfb.L (complement factor B L homeolog): implicated via orthology, IEA based on CFB (Hsa)
- cfb.S (complement factor B S homeolog): implicated via orthology, IEA based on CFB (Hsa)
- cfh.L (complement factor H L homeolog): implicated via orthology, IEA based on CFH (Hsa)
- cfh.S (complement factor H S homeolog): implicated via orthology, IEA based on CFH (Hsa)
- fn1.L (fibronectin 1 L homeolog): implicated via orthology, IEA based on FN1 (Hsa)
- fn1.S (fibronectin 1 S homeolog): implicated via orthology, IEA based on FN1 (Hsa)

Further genes annotated to more specific terms (4):
dgke.S, sox18.L, dgke.L, sox18.S

Disease: membranoproliferative glomerulonephritis
Chronic glomerulonephritis characterized histologically by proliferation of MESANGIAL CELLS, increase in the MESANGIAL EXTRACELLULAR MATRIX, and a thickening of the glomerular capillary walls. This may appear as a primary disorder or secondary to other diseases including infections and autoimmune disease SYSTEMIC LUPUS ERYTHEMATOSUS. Various subtypes are classified by their abnormal ultrastructures and immune deposits. Hypocomplementemia is a characteristic feature of all types of MPGN.
Identifier: DOID:2920
Synonyms: chronic glomerulonephritis, lobular; Dense Deposit Disease; Hypocomplementemic Glomerulonephritis; lobular glomerulonephritis; Membranoproliferative Glomerulonephritis, Type I; Mesangiocapillary Glomerulonephritis
Parent terms: is a immune system disease; is a Chronic Mesangial Proliferative Glomerulonephritis
Child terms with annotated genes: nephrotic syndrome type 7 (2); hypotrichosis-lymphedema-telangiectasia-renal defect syndrome (2)
